Human metapneumovirus CAN97-83: curated Gene Ontology annotations
Source: UniProt-GOA
Evidence codes: EXP inferred from experiment; IC inferred by curator; IDA direct assay; IPI physical interaction; ISS sequence or structural similarity

cytoplasm (cellular component, GO:0005737)
- M2 (Protein M2-2): is active in, IDA PMID:28768858

host cell cytoplasm (cellular component, GO:0030430)
- M2-1 (Protein M2-1): located in, ISS
- M2: is active in, IC PMID:23015697; is active in, IC PMID:36045682; located in, ISS
- L (RNA-directed RNA polymerase L): located in, ISS
- M (Matrix protein): located in, ISS
- N (Nucleoprotein): located in, EXP PMID:28978704
- P (Phosphoprotein): located in, ISS

host cell nucleus (cellular component, GO:0042025)
- M2-1: located in, ISS
- M: located in, ISS

host cell plasma membrane (cellular component, GO:0020002)
- M: located in, ISS

negative regulation of cytoplasmic pattern recognition receptor signaling pathway (biological process, GO:0039532)
- M2: involved in, IDA PMID:23015697; involved in, IDA PMID:36045682

negative regulation of type I interferon production (biological process, GO:0032480)
- M2: involved in, IDA PMID:28768858

GTPase activity (molecular function, GO:0003924)
- L: enables, ISS

protein binding (molecular function, GO:0005515)
- M2: enables, IPI with UniProtKB:Q7Z434 PMID:23015697

protein sequestering activity (molecular function, GO:0140311)
- M2: enables, IDA (part of negative regulation of cytoplasmic pattern recognition receptor signaling pathway; occurs in host cell cytoplasm; has input UniProtKB:Q7Z434; directly negatively regulates signaling adaptor activity) PMID:23015697; enables, IDA (part of negative regulation of type I interferon production; occurs in cytoplasm; has input UniProtKB:Q92985; directly negatively regulates DNA-binding transcription factor activity, RNA polymerase II-specific) PMID:28768858; enables, IDA (part of negative regulation of cytoplasmic pattern recognition receptor signaling pathway; occurs in host cell cytoplasm; has input UniProtKB:Q14258; directly negatively regulates ubiquitin protein ligase activity) PMID:36045682
